Organism: Drosophila melanogaster
Source: FlyBase phenotype annotations (phenotypic class, or the anatomical structure affected)

Genes whose perturbation gives this phenotype (6):
- Eph (Eph receptor tyrosine kinase): Eph<x652> PMID:16613832
- mud (mushroom body defect): mud<4> PMID:10623902
- Nrg (Neuroglian): Nrg<849> PMID:10623902
- Ptpmeg (Protein tyrosine phosphatase Meg): Ptpmeg<1> PMID:17138662
- robo3 (roundabout 3): robo3<1> PMID:16003521
- ssh (slingshot): ssh<1-11> (somatic clone) PMID:15572110

Further genes annotated to more specific terms (51):
dsh, Tao, kis, retn, sgl, usp, dati, chic, Graf, tap, sle, drl, plum, Rpn6, Fmr1, EcR, Rpn8, Cdc42, Hr51, fmb, Wnt5, Ube3a, CG32572, Git, SMC1,
bun, 14-3-3zeta, DAAM, Nos, Dscam1, ecd, ena, tum, Lar, bwa, fdl, drosha, Ten-a, fne, Nab2, inc, dac, Eip75B, eas, twf, Mgat1, cas, sick, cib, CG3638,
babo

Phenotype: medial lobe of adult mushroom body
A bundle of Kenyon cell projections in the adult mushroom body that arises from the anterior end of the pedunculus (at the pedunculus divide) and projects medially (Ito et al., 2014).
Identifier: FBbt:00007677
Parent terms: is a mushroom body medial lobe; part of lobe system of adult mushroom body
Child terms with annotated genes: adult mushroom body beta'-lobe (10); adult mushroom body gamma-lobe (21); adult mushroom body beta-lobe (41)
